CDK9 (cyclin dependent kinase 9)
Homo sapiens, KEA3, ARCHS4.coexp library

Content: genes co-expressed with the kinase across public RNA-seq samples

Co-expressed genes (300):
TLN1, HDAC7, DUS1L, TRAF7, LEMD2, GRK6, CAPN15, KLF13, TLE5, EML3, AKT1, ULK1, ARHGAP45, PIP5K1C, PHRF1, PRR12, DCAF15, GRN, FBXW5, ACIN1, SF1, HNRNPUL2, MAPKAPK2, RPS6KA4, LILRB2,
REPIN1, CHMP4B, ZDHHC8, IRF2BP1, TCIRG1, SEC16A, KMT2B, PLEKHO2, NFKB2, SH3GLB2, SELENOO, BCL3, BCR, SUN2, CARM1, CTDSP1, LAPTM5, PTK2B, PLXNB2, WDR81, STK11, CLCN7, PPP6R2, CAPN1, NBEAL2,
TICAM1, MAPK8IP3, UBALD2, ZSWIM8, UNC93B1, GRINA, PPP6R1, ITPK1, TFE3, DPP7, ANXA11, RHOT2, PKN1, MID1IP1, MYH9, PPP1R9B, CCDC88B, RALGDS, GLYR1, SIRPA, NEURL4, SBNO2, RAB35, DENND4B, DNAJB2,
UBE2Z, ELK1, CMTR1, PBX2, MINK1, EHBP1L1, GRAMD4, PARVG, MLLT6, CSNK1G2, PRRC2A, PLCB2, FBRSL1, GMIP, LZTS2, PACS1, MKNK2, ABCA7, FBRS, RAB43, RAB1B, SNRNP70, CYBA, CCAR2, OGFR,
ISY1-RAB43, MEF2D, STAT6, GNB1, ERF, ZDHHC5, TATDN2, ARFGAP1, MAP3K11, ATXN7L3, PKD1P1, APH1A, GIT1, GSK3A, FMNL1, MXD4, TAF1C, PTPA, LRCH4, TNK2, WDTC1, MCL1, FPGS, INF2, CLASRP,
MYO15B, CANT1, ANAPC2, CORO1B, MAN2C1, ZNF865, ACAP3, PLXND1, SH3BP5L, TYK2, LMF2, JADE2, BAG6, NRROS, MAFK, LDB1, MYO1G, NAPA, CDC37, SLC12A7, CHERP, INO80E, TAP2, ACADVL, PTPN23,
GAK, TEPSIN, GRK2, SCAF1, ARHGEF18, RARA, MAN2B1, SZRD1, LENG8, FLII, BTBD2, PLEKHM2, USF2, CTSZ, SH3BP1, NOP9, PPP1R18, ZBTB7B, TSC22D4, KLF16, CCDC71, TRIM28, PML, GNAI2, MIB2,
TRABD, ARL8A, TMEM259, SUPT6H, U2AF2, SLC38A10, SEPTIN9, UBTF, EFHD2, TAOK2, CPSF1, XAB2, ABCD1, KCNAB2, TELO2, HLA-A, ZYX, MED25, DNAJC5, NACC1, INPPL1, RXRA, ELF4, USP19, UPF1,
FOSL2, GNB2, CTDP1, CYTH1, DAZAP1, MSN, MAP2K2, DNM2, PRKACA, AKAP17A, PXN, FAM193B, CAPNS1, LASP1, TMC6, MAZ, SDF4, REXO1, SRRM2, PNPLA6, MGAT1, WDR1, CPSF7, CLUH, DGKZ,
PIEZO1, CHPF2, PITPNM1, FURIN, STRN4, MARK2, RAVER1, SART1, NDOR1, RPS6KA1, TNFRSF1B, PRKCD, CSK, MED15, LAMP1, RIN3, KDM5C, HNRNPL, STK10, PIM3, LGALS9, PPP1R12C, ARAP1, PFKL, TNIP1,
NCOR2, BAX, EHD1, MOGS, FBXL19, ARF3, SYMPK, VPS51, HDAC10, RAPGEF1, IL4R, ZNF316, NUCB1, CTDNEP1, TGFB1, PARP10, CARMIL2, CEBPB, MAP3K3, MYO9B, PGAP6, ZMIZ2, ENGASE, INTS1, VASP,
GRAMD1A, GIGYF1, CENPB, NADK, SMG5, PCNX3, ARHGEF2, TTC7A, ABHD17A, MAP7D1, NELFB, PRKCSH, ARHGEF1, ATP13A1, ATXN2L, SPI1, SMARCD2, SRRT, SIPA1, TKT, RAB5C, ARHGAP4, NOP53, SBF1, TNFRSF14
